Relations of Homo sapiens KANK1 in MSigDB transcription factor motif sets, through Pathway Commons

KANK1 has its expression controlled by FOXO4; SOX5.